Organism: Mus musculus
Source: Enrichr library MGI Mammalian Phenotype Level 4 2024
Set type: genes associated with a phenotype
Resource: http://www.informatics.jax.org/

Genes (10):
Dcc, Ank1, Bpgm, Egln1, Epor, Jak2, Kit, Pla2g4a, Slc40a1, Vhl

Gene list: Polycythemia MP:0002872
